Transcription factor: UNCX (UNC homeobox)
Species: Homo sapiens
Database: ChEA3, Enrichr query co-occurrence library
Content: the 300 genes that most often appear with the factor in gene lists submitted for enrichment analysis

Co-occurring genes (293):
EBF3, EN2, LHX1, BARHL2, SLC6A2, LMX1B, LHX2, LHX5, EN1, ZIC1, POU3F3, INSM1, PAX2, GBX2, OTX2, EBF2, SOX1, PAX7, NR2F2, IRX1, NEUROD1, SOX11, LHX9, PAX6, POU4F1,
NEUROG2, TLX3, LPAR1, OSER1, POU3F2, MEIS1, PITX2, FOXC1, FOXG1, PAX3, CACNA1A, EOMES, GATA3, NR2E1, PCDH8, ALX4, EVX1, LMX1A, IRX2, LHFPL3, FOXC2, EBF1, FEZF2, SALL1, IRX3,
ONECUT2, TFAP2B, CBLN1, FOXB1, MSX1, NR4A2, MSX2, ONECUT1, DLX1, CUX2, NEUROG1, POU3F1, BHLHE22, TBX15, FOXD3, ZIC4, SHOX2, DMRTA2, CHD6, HMX1, LBX1, GSX1, NRN1, SALL3, EMX2,
MEIS2, IRX4, PTP4A3, OTP, SIX2, ANK1, TFAP2A, DLX2, TBX1, TBX3, LHX6, IRX5, TBX2, WNT7B, ESRRG, DLGAP2, ASCL1, SIM1, SIM2, TBR1, BARHL1, NPTX2, BHLHE40, CELF4, AJAP1,
TINAGL1, OLIG2, TWIST2, LEF1, MAFB, DLK1, FOXF2, OTX1, TBXT, PAX5, HOXC10, HOXB3, RBFOX1, SOX2, NHLH2, ZFHX3, SOX17, HOXC4, PRDM16, ALDH1A2, LHX4, MRTFA, DBX1, PAX9, GATA4,
DLX5, BCL11B, SP8, NR2F1, VAX1, PRDM8, HOXA5, AURKB, SOX9, CDH4, PXDN, HIC1, ISL1, ZIC2, HOXD9, PHOX2B, PITX1, BMP7, DLX6, ONECUT3, BARX1, HHAT, LHX8, FOXQ1, TFAP2C,
CRMP1, EMX1, SOX14, FOXA1, FOXD1, ADGRB1, CASZ1, SIX3, TBX4, PROX1, WT1, NR5A1, PRDM13, PAX1, NEUROD2, GDNF, ADCYAP1, HOOK2, CYP26B1, GATA2, HMX3, NTN1, TWIST1, EVX2, ROBO3,
VSX2, CELSR1, IGF2, PDGFRA, PTPRN2, NPPC, PTF1A, MNX1, NTF3, POU4F2, LRIG1, NFIX, DPP6, NXPH1, CAMK2B, SOX21, CXCR4, OLFM1, DLEC1, SKOR1, SPON1, ZIC3, NPTX1, NEFL, HNF1B,
SOX8, PKMYT1, MN1, TBX5, FZD9, UBA2, LHX3, HOXD10, OLIG3, PRDM1, GRM4, TAC1, HOXA2, SCRT1, PRDM6, NR5A2, NCOA3, ECEL1, FOS, HOXD11, BDNF, CDH22, HOXD8, PRMT8, MYCN,
FOXF1, CACNA1E, MAB21L1, TSHZ3, PRKRA, NFIA, TAL1, ALX1, COL2A1, SP9, GRIK3, FEZF1, KIF26A, CBFA2T3, IGFBP2, SHH, HOXC13, KIF26B, RELN, RGMA, RFX4, HOXB5, GSC, NEFM, HOXC8,
GAD1, DMRT3, SOX18, CADPS2, FZD10, ZBTB16, EFNA2, CRABP1, BCL11A, ZIC5, PRRX1, FOXA2, TBX18, EGR2, GFI1, GATA5, BHLHE23, HOXB2, SLC32A1, GNAS, HOXB6, HES5, EGR3, INHBB, EYA2,
MECOM, VSIG2, GSX2, CHST8, ELAVL2, SOX3, HAND1, SIX6, SORCS3, TLX1, IGSF21, HOXA10, SMOC2, DLL1, TCF7L2, GLI2, HOXA9, VAX2
